GO term: negative regulation of fusion of virus membrane with host plasma membrane
Species: Homo sapiens
Database: Gene Ontology annotations
Description: Any process that stops, prevents or reduces the frequency, rate or extent of fusion of virus membrane with host plasma membrane.
Identifier: GO:1903914
Synonyms: down regulation of fusion of virus membrane with host plasma membrane; down regulation of viral envelope fusion with host cell membrane; down regulation of viral envelope fusion with host membrane; down regulation of viral envelope fusion with host plasma membrane; down regulation of viral penetration via membrane fusion; down-regulation of fusion of virus membrane with host plasma membrane
Parent terms: is a negative regulation of viral process; is a negative regulation of cellular component organization; is a regulation of fusion of virus membrane with host plasma membrane
Regulates: negatively regulates fusion of virus membrane with host plasma membrane; negatively regulates symbiont entry into host cell
Aspect: biological process
Evidence codes: IDA direct assay

Genes annotated directly (1):
- CH25H (cholesterol 25-hydroxylase): involved in, IDA PMID:32944968; IDA PMID:33239446
